Organism: Homo sapiens
Source: Harmonizome dataset WikiPathways Pathways 2014
Set type: pathway

Genes (19):
- ATF1 (activating transcription factor 1)
- BRAF (B-Raf proto-oncogene, serine/threonine kinase)
- CREB1 (cAMP responsive element binding protein 1)
- EGR1 (early growth response 1)
- ELK1 (ETS transcription factor ELK1)
- ELK4 (ETS transcription factor ELK4)
- GNAS (GNAS complex locus)
- HTR4 (5-hydroxytryptamine receptor 4)
- HTR6 (5-hydroxytryptamine receptor 6)
- HTR7 (5-hydroxytryptamine receptor 7)
- MAP2K1 (mitogen-activated protein kinase kinase 1)
- MAP2K2 (mitogen-activated protein kinase kinase 2)
- MAPK1 (mitogen-activated protein kinase 1)
- MAPK3 (mitogen-activated protein kinase 3)
- MAPKAPK2 (MAPK activated protein kinase 2)
- NR3C1 (nuclear receptor subfamily 3 group C member 1)
- RAP1A (RAP1A, member of RAS oncogene family)
- RPS6KA5 (ribosomal protein S6 kinase A5)
- SRF (serum response factor)

Set: Serotonin Receptor 4/6/7 and NR3C Signaling(Homo sapiens)
Link: http://www.wikipathways.org/instance/WP734_r74438
